Organism: Caenorhabditis elegans
Source: WormEnrichr library Coexpression Predicted GO Molecular Function 2018
Set type: genes predicted for the term from their co-expression with genes already linked to it

Genes (196):
tufm-2, alh-11, eppl-1, srf-3, pph-5, ech-5, mppa-1, erfa-1, alh-1, Y7A5A.1, fce-1, C18B2.5, cpr-4, asp-1, R07E3.1, gly-8, gcp-2.1, nhx-2, aat-4, wars-1, mct-3, K12H4.7, F56F10.1, ndus-8, tnt-2,
prdh-1, gba-4, ola-1, ugt-62, kcc-1, ugt-22, kat-1, aat-6, C45E5.1, men-1, mdh-1, slc-36.2, mct-4, elo-5, mrp-3, Y50D4B.4, abhd-3.2, spg-7, vha-16, aco-2, nduf-9, asp-5, cest-1.2, pcp-4, ZC434.9,
haf-6, ctsa-1.1, asg-2, pmt-2, zip-3, nhx-8, cpz-2, cyp-35A2, hpo-29, fat-4, ugt-44, pcp-3, vha-6, bcat-1, rack-1, fard-1, abt-4, alh-3, aqp-8, pcp-1, smd-1, fars-1, tdo-2, glt-1, etfa-1,
ugt-12, alh-12, adk-1, B0303.11, W03D8.8, rhr-1, trak-1, itr-1, got-1.2, drd-1, R09F10.1, nstp-2, zipt-2.1, mpc-1, ltah-1.2, C31H5.6, gta-1, AC3.5, tba-4, oatr-1, ugt-48, pmt-1, eif-3.H, haf-4, elo-1,
fshr-1, ges-1, dhs-3, C38H2.2, F09E5.3, gst-36, coq-8, abce-1, ech-7, mxl-3, nuo-5, tufm-1, nkb-3, ads-1, T16G12.1, sec-23, pgp-3, alh-6, ivd-1, acl-7, amt-4, csq-1, inx-16, gcst-1, F25B5.3,
aqp-7, M04B2.4, F35C8.5, vha-11, gly-5, haao-1, best-14, ugt-17, gsnl-1, hpd-1, spl-1, gba-1, T10F2.2, eif-2alpha, ugt-47, kdin-1, cyn-1, ugt-21, Y16B4A.2, acox-1.2, ctsa-2, F32H5.1, bli-3, tpi-1, anp-1,
acox-1.4, apy-1, ipgm-1, hmit-1.3, acox-1.5, eelo-2, anmt-2, haf-9, elo-6, asp-3, ctsa-3.1, hyl-2, Y32F6A.4, asp-2, cept-1, fat-6, gsy-1, exc-15, T02G5.7, Y47G6A.19, elo-2, lev-11, lipl-5, zipt-13, C14H10.3,
pept-1, K02F3.2, atad-3, cest-2.2, cpr-6, nas-37, dnpp-1, dpyd-1, hrg-7, tsn-1, pcp-2, ugt-16, dhcr-24, gldc-1, C26B9.5, vha-4, ugt-6, elo-3, cpr-5, rps-3, ugt-30

Set: fatty acid synthase activity (GO:0004312)
